PROCHLORPERAZINE
Homo sapiens, DGIdb

Targets (26):
- ADAMTSL4-AS1 (ADAMTSL4 antisense RNA 1): DTC
- ATXN2 (ataxin 2): DTC
- BAZ2B (bromodomain adjacent to zinc finger domain 2B): DTC
- CBX1 (chromobox 1): DTC
- CYP1A2 (cytochrome P450 family 1 subfamily A member 2): DTC
- CYP2C19 (cytochrome P450 family 2 subfamily C member 19): DTC
- CYP2C9 (cytochrome P450 family 2 subfamily C member 9): DTC
- CYP2D6 (cytochrome P450 family 2 subfamily D member 6 (gene/pseudogene)): DTC
- CYP3A4 (cytochrome P450 family 3 subfamily A member 4): DTC
- DRD1 (dopamine receptor D1): inhibitor; GuideToPharmacology, TEND
- DRD2 (dopamine receptor D2): inhibitor; ChEMBL, GuideToPharmacology, TEND, TTD, TdgClinicalTrial
- DRD3 (dopamine receptor D3): inhibitor; GuideToPharmacology
- DRD4 (dopamine receptor D4): inhibitor; GuideToPharmacology
- EHMT2 (euchromatic histone lysine methyltransferase 2): DTC
- GMNN (geminin DNA replication inhibitor): DTC
- HRH1 (histamine receptor H1): TEND
- HTR2A (5-hydroxytryptamine receptor 2A): TEND
- IDH1 (isocitrate dehydrogenase (NADP(+)) 1): DTC
- IL2 (interleukin 2): NCI
- KDM4A (lysine demethylase 4A): DTC
- MPHOSPH8 (M-phase phosphoprotein 8): DTC
- NFE2L2 (NFE2 like bZIP transcription factor 2): DTC
- RACGAP1 (Rac GTPase activating protein 1): DTC
- RAD52 (RAD52 DNA repair protein): DTC
- RAPGEF4 (Rap guanine nucleotide exchange factor 4): DTC
- TP53 (tumor protein p53): DTC
